positive regulation of phagocytosis, engulfment
Rattus norvegicus, Gene Ontology annotations

Any process that activates or increases the frequency, rate or extent of the internalization of bacteria, immune complexes and other particulate matter or of an apoptotic cell by phagocytosis.

Identifier: GO:0060100
Parent terms: is a positive regulation of phagocytosis; is a regulation of phagocytosis, engulfment; is a positive regulation of membrane invagination
Regulates: positively regulates phagocytosis, engulfment
Child terms with annotated genes: positive regulation of engulfment of apoptotic cell (2)
Aspect: biological process
Evidence codes: IDA direct assay; IEA electronic annotation; IMP mutant phenotype; ISO sequence orthology; ISS sequence or structural similarity

Genes annotated directly (11):
- Rab31 (RAB31, member RAS oncogene family): involved in, ISS; IEA; ISO
- Fcgr1a (Fc gamma receptor 1A): involved in, IMP PMID:19657115
- Ano6 (anoctamin 6): involved in, IEA; ISO
- Gata2 (GATA binding protein 2): involved in, IMP PMID:12933836
- Lbp (lipopolysaccharide binding protein): involved in, IDA PMID:11104656
- Trem2 (triggering receptor expressed on myeloid cells 2): acts upstream of, ISO | involved in, IEA; ISO
- Ager (advanced glycosylation end product-specific receptor): involved in, IMP PMID:23238794
- Appl2 (adaptor protein, phosphotyrosine interacting with PH domain and leucine zipper 2): involved in, IEA; ISO
- Itga2 (integrin subunit alpha 2): involved in, IMP PMID:9284952
- F2rl1 (F2R like trypsin receptor 1): involved in, IEA; ISO
- Pparg (peroxisome proliferator-activated receptor gamma): involved in, IMP PMID:15940641

Genes annotated directly: involved in, ISO (4):
- Stap1 (signal transducing adaptor family member 1)
- Nckap1l (NCK associated protein 1 like)
- Cd5l (Cd5 molecule-like)
- C3 (complement C3)

Genes annotated directly: acts upstream of or within, ISO (4):
Cd36 Cd36l1 LOC134486712 Plcg2

Further genes annotated to more specific terms (1):
- Abca7 (ATP binding cassette subfamily A member 7)
